Organism: Rattus norvegicus
Source: Alliance of Genome Resources disease annotations
Evidence codes: IEA electronic annotation

Associated genes (1):
- Dnah11 (dynein, axonemal, heavy chain 11): implicated via orthology, IEA based on DNAH11 (Hsa), Dnah11 (Mmu)

Disease: primary ciliary dyskinesia 7
A primary ciliary dyskinesia that is characterized by autosomal recessive inheritance with chronic respiratory infections, chronic sinusitis, recurrent bronchitis, and pneumonia beginning in infancy or early childhood and has material basis in mutation in the DNAH11 gene on chromosome 7p21.
Identifier: DOID:0110605
Synonyms: CILD7; DNAH11-RELATED CONDITION; primary ciliary dyskinesia 7 with or without situs inversus
Parent terms: is a primary ciliary dyskinesia
